# WAY-389313

Organism: Homo sapiens
Source: Probes & Drugs

Targets (10):
- ALDH1A1 (aldehyde dehydrogenase 1 family member A1): biochemical pActivity 4.45
- FBXO3 (F-box protein 3): biochemical pActivity 4.8
- FFP: biochemical pActivity 4.8
- HTT (huntingtin): biochemical pActivity 4.95
- KDM4E (lysine demethylase 4E): biochemical pActivity 4.55
- KMT2A (lysine methyltransferase 2A): biochemical pActivity 4.7
- MAPT (microtubule associated protein tau): biochemical pActivity 5.85
- MEN1 (menin 1): biochemical pActivity 4.7
- RORC (RAR related orphan receptor C): biochemical pActivity 5.1
- TGR: biochemical pActivity 4.35
